Organism: Homo sapiens
Source: Enrichr library Rummagene transcription factors
Set type: gene sets mined from supplementary tables of open-access papers
Resource: https://rummagene.com/

Genes (27):
ABL2 ACTN1 BNIP3L BTN2A1 BTN2A2 BTN2A3P CACNA1C CEP170 CHD1 FAM219A HBEGF INHBB MSANTD3 NEDD9 NUP58 PHLDA1 PLEKHG2 PLK3 PNRC1 PRDM1 PUM3 RSU1 SPRY1 STC1 SYNCRIP
VEGFA YRDC

Gene set: PMC10363146-41598 2023 38681 MOESM1 ESM.pdf-320-SNAI1 SNAI1
Study: PMC10363146
